MIR663A (Homo sapiens): relations recorded in curated interaction databases

MIR663A interacts with DGCR8 (BioGRID) [PMID 35907010]; TRIM25 (BioGRID) [PMID 29117863].